Organism: Homo sapiens
Source: Enrichr library miRTarBase 2017
Set type: experimentally supported targets of a microRNA
Resource: http://mirtarbase.mbc.nctu.edu.tw/

Genes (430):
ABCC1, ABCC4, ABL1, ABTB1, ACLY, ACSS1, ACTMAP, ADM, ADRM1, AFG2A, AHRR, AIRIM, AKAP19, AKT1, ALOX5, ANAPC16, ANGPT2, ANKRD33B, APC, APLN, ARF3, ARID3A, ARID3B, ARIH2, ASB16,
ATP5F1B, ATXN1, AURKB, B4GALT3, BACE2, BACH1, BAK1, BBC3, BCKDK, BCL2, BCL2L13, BCL2L2, BCL3, BCOR, BMF, BMPR1B, BTBD3, BTG2, C1D, C2orf15, CARHSP1, CASC3, CBFB, CCDC124, CCNE1,
CCNJ, CD244, CD320, CD44, CDH5, CDKN2A, CDKN2D, CDRT4, CEBPA, CEBPG, CEMIP2, CENPP, CEP170, CGN, CHMP3, CHPF2, CLDN12, CMTM4, CNGB1, CNOT12, COPZ1, COX7C, CPLANE2, CREBBP, CRTC1,
CSNK2A1, CSRNP2, CTDSP1, CYP24A1, DDX50, DELE1, DGAT1, DHX33, DHX38, DHX57, DKK3, DRAM2, DUSP6, DYNC2H1, DYRK2, E2F2, E2F3, E2F7, EDEM1, EEF1A1, EGFR, EHD1, EHMT1, EIF1AD, EIF4E,
EIF4EBP1, EIF5, EIF5A2, EMC1, EMD, ENPEP, EPHA7, EPO, EPOR, ERBB2, ERBB3, ESRP2, ETF1, ETS1, EXOC7, EXTL3, FAM174B, FAM199X, FAM91A1, FAS, FAT1, FBN1, FBXL18, FBXL20, FBXO38,
FES, FGFR2, FMNL3, FRAT2, FUS, FXR1, FZD4, FZD6, GAB2, GABRB3, GALNT18, GANAB, GJB7, GLI1, GOLGA1, GOLGA8A, GOLGA8B, GPAT4, GPRIN1, GRIN2A, GRINA, GSS, H2BC18, HACL2, HBS1L,
HDGF, HID1, HK2, HMGA1, HMGA2, HMGCLL1, HMGN1, HNRNPK, HOTTIP, HOXA13, HOXD1, HRH4, HSPA1B, HSPBP1, HSPD1, HUWE1, ICAM2, IFRD2, IGF1R, IGF2, IKZF2, IKZF3, IKZF4, IL6R, IP6K1,
IPPK, IRF4, IRS4, JAK2, KCNS3, KHSRP, KIF24, KLC2, KLF13, KMT2D, KPNB1, KRT7, KRTAP5-9, LACTB, LBX2, LIF, LIFR, LIN28A, LIN28B, LINS1, LIPA, LONRF2, LSM14B, LSM4, LSS,
LTA4H, LTV1, LUC7L3, LYPLA2, MAN1B1, MAP3K11, MAP3K2, MAPK14, MATR3, MBD4, MCL1, MEGF9, MEPCE, MFHAS1, MKNK2, MMAB, MMP13, MMP2, MMP26, MON1B, MRPS12, MRTO4, MTF1, MTMR12, MTMR3,
MTMR4, MTNAP1, MTRF1L, MUC1, MXD1, MYCBP2, MYEF2, MYO19, NBPF11, NCOR2, NDC1, NDOR1, NEBL, NEGR1, NES, NEU1, NF2, NHERF2, NKIRAS2, NME2, NNT, NPM1, NPTN, NRARP, NRDC,
NSUN2, NTRK3, NUP205, NUP37, NUP93, OPRL1, PABPC1, PABPC4, PALM2AKAP2, PANK1, PARP1, PCBP2, PCDHGB2, PCTP, PDS5A, PDZD11, PFKM, PHF8, PHIP, PIAS3, PIGF, PIK3CB, PIK3CD, PIP4K2C, PKM,
PLA2G4F, PLEKHA8, PLEKHG5, PLXDC1, PLXND1, PMAIP1, PODXL, PPAT, PPM1H, PPP1CA, PPP1R37, PPP2CA, PRDM1, PRDX2, PRKAG1, PRKRA, PRMT2IP, PSAT1, PSMB1, PTBP1, PTGES, PTGS1, PTH1R, PTOV1, QSOX2,
R3HDM2, RAB4A, RAF1, RANBP2, RASAL2, RASGRP1, REST, RFWD3, RGS19, RHOV, RIMS4, RMND5A, RNASEH1P1, RNASEH2A, RNF144A, RPL29, RPL3, RPL35A, RPLP0, RPS28, RPS3A, RPS6KA1, RPS7, RRP7A, RYBP,
S100A8, SAMD10, SCARB2, SCNN1A, SDHB, SEC14L3, SEC24A, SEL1L, SEMA4B, SEMA4C, SET, SFRP5, SGPL1, SH3BP5L, SHMT1, SIK2, SINHCAF, SIRT7, SIX1, SLC16A4, SLC19A1, SLC25A1, SLC35A4, SLC35G1, SLC67A2,
SLC7A1, SLC7A6, SMAD4, SMARCD2, SMC2, SMC6, SMIM8, SMO, SMYD5, SNRPB, SORT1, SPEN, SPHAR, SPHK1, SPRTN, SRRM2, SSR3, STARD13, STARD8, STAT3, STC2, STOX2, STRN3, SUGP2, SUPT6H,
SUV39H1, TACC2, TAF15, TARDBP, TASOR, TBC1D1, TDG, TEF, TET2, THAP3, THRAP3, THUMPD1, THUMPD3, TIMM10, TIMM23, TLCD5, TMEM101, TMEM59, TMEM63C, TMEM9, TNF, TNFAIP3, TNFRSF10B, TNPO3, TNRC6B,
TOR2A, TP53, TP53INP1, TRIM71, UBA6, UBAP2L, UBR7, ULK3, UNG, UNKL, USP8, VCL, VDAC1, VDR, VPS4B, VPS51, WNK1, XIAP, YOD1, ZDHHC5, ZFYVE1, ZMYND11, ZNF177, ZNF212, ZNF385A,
ZNF395, ZNF483, ZNF592, ZNF875, ZSWIM6

Gene set: hsa-miR-125b-5p
